Organism: Homo sapiens
Source: miEAA, NPInter mature

microRNAs (18):
hsa-miR-1243 hsa-miR-1323 hsa-miR-138-2-3p hsa-miR-205-3p hsa-miR-224-3p hsa-miR-3149 hsa-miR-3198 hsa-miR-32-3p hsa-miR-320a-3p hsa-miR-320b hsa-miR-320c hsa-miR-320d hsa-miR-4292 hsa-miR-4309 hsa-miR-548o-3p hsa-miR-551b-3p hsa-miR-600 hsa-miR-9-3p

microRNA set: SCFD2
